Phenotype: utilization of carbon source: abnormal (D-mannose)
Species: Saccharomyces cerevisiae S288C
Database: Saccharomyces Genome Database phenotype annotations
Parent terms: is a utilization of carbon source: abnormal

Genes whose perturbation gives this phenotype (1):
- PMI40 (mannose-6-phosphate isomerase PMI40): null, classical genetics, mutant exhibits slow growth rate in medium containing a high (5 g/l) initial mannose concentration PMID:15520001
